Organism: Mus musculus
Source: miEAA, GO Annotations indirect mature

microRNAs (57):
mmu-miR-129-1-3p, mmu-miR-129-2-3p, mmu-miR-150-5p, mmu-miR-1896, mmu-miR-1931, mmu-miR-1942, mmu-miR-1971, mmu-miR-1981-5p, mmu-miR-19a-3p, mmu-miR-19b-3p, mmu-miR-297a-5p, mmu-miR-297b-3p, mmu-miR-297b-5p, mmu-miR-297c-5p, mmu-miR-29a-3p, mmu-miR-3064-5p, mmu-miR-3085-3p, mmu-miR-320-3p, mmu-miR-329-3p, mmu-miR-343, mmu-miR-344d-3p, mmu-miR-344e-3p, mmu-miR-3473c, mmu-miR-350-3p, mmu-miR-362-3p,
mmu-miR-369-3p, mmu-miR-374b-5p, mmu-miR-3970, mmu-miR-410-3p, mmu-miR-466a-3p, mmu-miR-466b-5p, mmu-miR-466c-5p, mmu-miR-466d-3p, mmu-miR-466d-5p, mmu-miR-466e-3p, mmu-miR-466f-3p, mmu-miR-466h-5p, mmu-miR-466i-3p, mmu-miR-466i-5p, mmu-miR-466j, mmu-miR-466k, mmu-miR-466l-3p, mmu-miR-466l-5p, mmu-miR-466m-5p, mmu-miR-466n-5p, mmu-miR-466o-5p, mmu-miR-466q, mmu-miR-467f, mmu-miR-467g, mmu-miR-511-3p,
mmu-miR-5127, mmu-miR-669c-3p, mmu-miR-669m-5p, mmu-miR-672-5p, mmu-miR-679-3p, mmu-miR-6908-3p, mmu-miR-875-3p

microRNA set: oxidative demethylation (GO:0070989)
